# U2-type prespliceosome

Organism: Canis lupus familiaris
Source: Gene Ontology annotations
Aspect: cellular component
Evidence codes: IBA biological aspect of ancestor; IEA electronic annotation

A spliceosomal complex that is formed by association of the 5' splice site with the U1 snRNP, while the branch point sequence is recognized by the U2 snRNP. The prespliceosome includes many proteins in addition to those found in the U1 and U2 snRNPs. Commitment to a given pair of 5' and 3' splice sites occurs at the time of prespliceosome formation.

Genes annotated directly (2):
- A0A8I3NPH2: part of, IBA
- SNRPB (small nuclear ribonucleoprotein polypeptides B and B1): part of, IBA

Genes annotated directly: part of, IBA; IEA (11):
- A0A8I3N8H4
- A0A8I3NQJ9
- A0A8I3Q5I9
- A0A8I3S472
- LOC111098242 (small nuclear ribonucleoprotein G-like)
- PRPF39 (pre-mRNA processing factor 39)
- PRPF40B (pre-mRNA processing factor 40 homolog B)
- SF3A1 (splicing factor 3a subunit 1)
- SF3A2 (splicing factor 3a subunit 2)
- SNRNP70 (small nuclear ribonucleoprotein U1 subunit 70)
- U2AF2 (U2 small nuclear RNA auxiliary factor 2)

Genes annotated directly: part of, IEA (6):
SNRPG, SNRPC, LOC100684393, PRPF40A, LSM7, DDX42

Identifier: GO:0071004
Synonyms: major prespliceosome
Parent terms: is a U2-type spliceosomal complex; is a prespliceosome
